microRNA set: FBXO38
Species: Homo sapiens
Database: miEAA, NPInter mature

microRNAs (16):
hsa-miR-300, hsa-miR-6835-3p, hsa-miR-125b-5p, hsa-miR-7153-5p, hsa-miR-185-3p, hsa-miR-129-5p, hsa-miR-4306, hsa-miR-199a-5p, hsa-miR-335-3p, hsa-miR-199b-5p, hsa-miR-3129-5p, hsa-miR-6504-3p, hsa-miR-381-3p, hsa-miR-19b-1-5p, hsa-miR-135b-5p, hsa-miR-532-3p
